GO term: regulation of lipid storage
Species: Drosophila melanogaster
Database: Gene Ontology annotations
Description: Any process that modulates the rate, frequency or extent of lipid storage. Lipid storage is the accumulation and maintenance in cells or tissues of lipids, compounds soluble in organic solvents but insoluble or sparingly soluble in aqueous solvents. Lipid reserves can be accumulated during early developmental stages for mobilization and utilization at later stages of development.
Identifier: GO:0010883
Parent terms: is a regulation of cellular process
Regulates: regulates lipid storage
Child terms with annotated genes: positive regulation of lipid storage (13); negative regulation of lipid storage (13); regulation of triglyceride storage (8)
Aspect: biological process
Evidence codes: IDA direct assay; IEA electronic annotation; IGI genetic interaction; IMP mutant phenotype

Genes annotated directly (23):
- adp (adipose): involved in, IMP PMID:17767906
- alphaCOP (Coat Protein (coatomer) alpha): involved in, IDA PMID:19067489
- Arf1 (ADP ribosylation factor 1): involved in, IDA PMID:19067489
- Atf3 (Activating transcription factor 3): involved in, IMP PMID:25254641
- beta'COP (Coat Protein (coatomer) beta'): involved in, IDA PMID:19067489
- betaCOP (Coat Protein (coatomer) beta): involved in, IDA PMID:19067489
- ca (claret): involved in, IMP PMID:22348149
- Cds (CDP-diacylglycerol synthase): involved in, IMP PMID:21533227
- deltaCOP (Coat Protein (coatomer) delta): involved in, IDA PMID:19067489
- FASN1 (Fatty acid synthase 1): acts upstream of positive effect, IMP PMID:31422916
- foxo (forkhead box, sub-group O): involved in, IEA
- gammaCOP (Coat Protein (coatomer) gamma): involved in, IDA PMID:19067489
- Ldaf1 (Lipid droplet assembly factor 1): involved in, IMP PMID:33307187
- Lsd-1 (Lipid storage droplet-1): involved in, IMP PMID:21035762
- p38c (p38c MAP kinase): involved in, IMP PMID:25254641
- Rab32 (Rab32): involved in, IGI with bmm PMID:22348149; IMP PMID:22348149
- Rac2 (Rac2): involved in, IMP PMID:24488496
- rb (ruby): involved in, IMP PMID:22348149
- Seipin (seipin): involved in, IMP PMID:21533227
- sturkopf (sturkopf): involved in, IMP PMID:30917324
- svp (seven up): involved in, IMP PMID:29487137
- Torsin (torsin): involved in, IMP PMID:27453503
- zetaCOP (Coat Protein (coatomer) zeta): involved in, IDA PMID:19067489

Further genes annotated to more specific terms (23):
Acsl, Acsx4, Akt, bmm, CaMKII, CG4830, elm, FarO, Grasp65, ImpL2, Indy, InR, Itpr, Lsd-2, mdy, Pi3K21B, Pi3K92E, Pten, spidey, THADA, trbl, upd2, wdb
